Organism: Mus musculus
Source: Mouse Genome Informatics, Mammalian Phenotype annotations of single-gene genotypes

Genes whose perturbation gives this phenotype (6):
- Pou3f4 (POU domain, class 3, transcription factor 4): Pou3f4<tm1Cren>/Y PMID:10407036; Pou3f4<Slf>/Y PMID:10587581; Pou3f4<Slf>/Pou3f4<Slf> PMID:10587581; 1 more
- Slc4a11 (solute carrier family 4, sodium bicarbonate transporter-like, member 11): Slc4a11<tm1Boet>/Slc4a11<tm1Boet> PMID:20185830
- Man2b1 (mannosidase 2, alpha B1): Man2b1<tm1Psa>/Man2b1<tm1Psa> PMID:16014715
- Slc7a8 (solute carrier family 7 (cationic amino acid transporter, y+ system), member 8): Slc7a8<tm1Geno>/Slc7a8<tm1Geno> PMID:29355479; Slc7a8<tm1Geno>/Slc7a8<+> PMID:29355479
- Slc4a7 (solute carrier family 4, sodium bicarbonate cotransporter, member 7): Slc4a7<tm1Krtz>/Slc4a7<tm1Krtz> PMID:16181686
- Atp6v1b1 (ATPase, H+ transporting, lysosomal V1 subunit B1): Atp6v1b1<vtx>/Atp6v1b1<vtx> PMID:28934385

Further genes annotated to more specific terms (9):
- Slc12a6 (solute carrier family 12, member 6)
- Otos (otospiralin)
- Gabra5 (gamma-aminobutyric acid type A receptor subunit alpha 5)
- Slc26a4 (solute carrier family 26, member 4)
- Grid1 (glutamate receptor, ionotropic, delta 1)
- Ndp (Norrie disease (pseudoglioma) (human))
- Slc12a2 (solute carrier family 12, member 2)
- Gabrb2 (gamma-aminobutyric acid type A receptor subunit beta 2)
- Gabrb3 (GABRB3, gamma-aminobutyric acid type A receptor subunit beta 3)

Phenotype: abnormal spiral ligament fibrocyte morphology
any structural anomaly in the four types of fibrocytes (types I, II , III and IV) that constitute the spiral ligament
Identifier: MP:0004292
Parent terms: is a abnormal spiral ligament morphology
Child terms with annotated genes: abnormal type I spiral ligament fibrocytes (6); abnormal type II spiral ligament fibrocytes (5); abnormal type III spiral ligament fibrocytes (2); abnormal type IV spiral ligament fibrocytes (7)
